# A-549

Organism: Homo sapiens
Source: Enrichr library DepMap WG CRISPR Screens Sanger CellLines 2019
Set type: genes whose CRISPR knockout reduces the fitness of a cancer cell line
Resource: https://depmap.org/

Genes (228):
RNF24, TEKT4, RAB1A, SUMO2, LIMS4, IFNA21, EIF2B1, AARS2, ALDOC, STIL, MDM2, DNAJC19, RGS13, ATP5PB, AK2, PLG, KRTAP4-8, DEFB106B, SNRPC, RPN1, DEFB4A, RAD52, TRMT6, PDSS1, MRPS34,
MRPS35, ANGPTL5, MTX2, PPP4R2, ARFRP1, GABPB1, ITGB5, NOLC1, TUBE1, MTG2, MRPL57, SKA3, SASS6, FTSJ3, ATP5PF, HSP90B1, WNK1, CNTNAP3B, C19orf53, MAP1LC3B, OLA1, LPA, SCG5, PLA2G10, TIMM29,
POTEG, RTCB, TUFM, ELP6, AGAP5, ANKRD49, PDCD5, FAM133B, THG1L, NAE1, PFDN1, COX5A, CDS2, CYCS, SINHCAF, URM1, LGALS9C, MRPL37, RARS2, ANLN, NDUFB10, MRPL41, NOP9, WDR74, MRPL40,
GOT2, CEP55, ATP5PO, PRORP, COX20, GFER, MPHOSPH6, VBP1, QRSL1, MOB4, MRPS2, WFDC9, TFAM, MRPS25, NARS2, PSMC5, MRPL54, NAA25, GTF2H4, MRPS6, NDUFAF1, NDUFA1, VPS26A, DNAJC11, PER3,
EIF4G1, GOLGA8M, WARS2, OSTC, TRIM37, MOCS3, MRPL38, PYURF, NOC4L, UQCRQ, WDR55, METAP1, POU2F1, MRPS18A, RRAGC, NDUFAB1, PARL, PFDN5, GTF2H3, DEFB129, SLC25A26, NDUFV1, H2AC20, COX6C, DPY30,
GNB1L, PPP1R14B, NDUFS5, ATAD1, MTRF1L, RTRAF, ITGA11, AIFM1, C8orf44, NDC1, RAP1B, POLRMT, COXFA4, ATP5F1C, MT1A, YME1L1, MDM4, SARS2, MARS2, COG3, ACIN1, MRPL39, CCNL1, DCTN4, ADAT3,
COQ4, TIPARP, MRPL11, ISCA1, DDX51, DDX55, NDUFB4, CHORDC1, TAFAZZIN, UQCRC2, ITGAV, VARS2, DHPS, SMS, ICE2, MRPL43, PRDM10, ELP2, MT1B, HUS1, ZNF285, RRP36, SCAP, MMS19, MRPL21,
CHD4, NDOR1, AKTIP, TMEM242, MRPL32, TSLIG3B, MRPL10, ALG13, MCTS1, WAPL, MRPL45, ZNHIT6, NDUFC1, TMEM258, ECSIT, RPN2, CHCHD3, MRPS27, NDUFS8, NDUFA11, ING3, MRPL35, ZNF705D, CSK, IGF1R,
KRTAP5-8, NDUFA13, CRLS1, NDUFB7, XPOT, SCGB1C1, PGS1, MYH9, ARHGAP11A, NME6, TTC4, H3C15, BNIP3, USP7, HIKESHI, TAMM41, MAGOHB, UQCR10, KRAS, MRPL4, IGLON5, HSPD1, DEFB103A, IFNL2, PDCD2,
POLR1E, KRTAP5-3, DDX1
